Organism: Homo sapiens
Source: CellMarker 2.0
Tissue: Blood
Condition: Glioma

Marker genes (1):
- TNFα: review (PMID 31402908)

Cell type: M1 macrophage, Blood, Glioma
Cell Ontology: CL:0000863
Papers: Tuning the Tumor Myeloid Microenvironment to Fight Cancer. Frontiers in immunology 2019 (PMID 31402908)
